Organism: Schizosaccharomyces pombe
Source: PomBase single-locus phenotype annotations

Genes whose perturbation gives this phenotype (4):
- abc2 (ATP-binding cassette glutathione S-conjugate transporter Abc2): abc2delta (deletion, microscopy) PMID:16849797
- vma3 (V-type ATPase V0 subunit c (proteolipid subunit)): vma3delta (deletion, cell growth assay) PMID:16849797
- atm1 (ABC family Fe transporter Atm1): atm1delta (deletion, cell growth assay) PMID:16306692; atm1delta (deletion, cell growth assay) PMID:16849797
- cdc42 (Rho family GTPase Cdc42): cdc42-L160S (amino_acid_mutation, Not assayed or wild type, microscopy) PMID:21899677

Phenotype: decreased vacuolar import
A cellular process phenotype observed in the vegetative growth phase of the life cycle in which the occurrence of vacuolar import, i.e. the transport of substances into the vacuole, is decreased.
Identifier: FYPO:0002653
Synonyms: decreased vacuolar import during vegetative growth; reduced vacuolar import
Parent terms: is a decreased vacuolar transport
